# pyrilamine

Organism: Homo sapiens
Source: DSigDB
Evidence: text mining of abstracts

Genes named with it (5):
- DHX8 (DEAH-box helicase 8): PMID 20096284, 20424385, 21922515, 19891965, 22372713, 22418001
- HECA (HECA ribonucleoprotein granule regulator): PMID 22223343, 21782040, 21885652, 22742831, 23127196, 24641572
- HRH2 (histamine receptor H2): PMID 22418001, 20433225, 21255012, 22926047, 21554104
- HRH3 (histamine receptor H3): PMID 23957330, 22418001, 24776492, 24776492, 21885652, 23891186
- SLC25A20 (solute carrier family 25 member 20): PMID 24103378, 23583502, 21979429, 22322114, 21211106
